cardiolipin metabolic process
Homo sapiens, Gene Ontology annotations

The chemical reactions and pathways involving cardiolipin, 1,3-bis(3-phosphatidyl)glycerol.

Identifier: GO:0032048
Synonyms: cardiolipin metabolism
Parent terms: is a phosphatidylglycerol metabolic process
Child terms with annotated genes: cardiolipin biosynthetic process (4); cardiolipin acyl-chain remodeling (4)
Aspect: biological process
Evidence codes: IDA direct assay; IEA electronic annotation

Genes annotated directly (1):
- PNPLA8 (patatin like domain 8, phospholipase A2): involved in, IDA PMID:28442572; IEA

Further genes annotated to more specific terms (8):
CRLS1 HADHA LCLAT1 PGS1 PLA2G6 PTPMT1 TAFAZZIN TAMM41
